# PD229522

Organism: Homo sapiens
Source: Probes & Drugs

Targets (20):
- NPC1 (NPC intracellular cholesterol transporter 1): biochemical pActivity 6.55
- RORC (RAR related orphan receptor C): biochemical pActivity 4.88
- POLB (DNA polymerase beta): biochemical pActivity 5.2
- RECQL (RecQ like helicase): biochemical pActivity 5.85
- PSMD14 (proteasome 26S subunit, non-ATPase 14): biochemical pActivity 4.62
- KDM4E (lysine demethylase 4E): biochemical pActivity 4.6
- NCOR2 (nuclear receptor corepressor 2): biochemical pActivity 6.13
- ALDH1A1 (aldehyde dehydrogenase 1 family member A1): biochemical pActivity 4.6
- HPGD (15-hydroxyprostaglandin dehydrogenase): biochemical pActivity 4.5
- NR2E3 (nuclear receptor subfamily 2 group E member 3): biochemical pActivity 6.11
- GAA (alpha glucosidase): biochemical pActivity 4.55
- NPSR1 (neuropeptide S receptor 1): biochemical pActivity 4.6
- MAPT (microtubule associated protein tau): biochemical pActivity 5.35
- RAB9A (RAB9A, member RAS oncogene family): biochemical pActivity 6.3
- L3MBTL1 (L3MBTL histone methyl-lysine binding protein 1): biochemical pActivity 4.5
- AMPC: biochemical pActivity 4.1
- PPARG (peroxisome proliferator activated receptor gamma): biochemical pActivity 6.13
- F2 (coagulation factor II, thrombin): biochemical pActivity 4.29
- SMN1 (survival of motor neuron 1, telomeric): biochemical pActivity 6.1
- IMPA1 (inositol monophosphatase 1): biochemical pActivity 4.75
